Gene set: PMC6592166-thnov09p4141s4.xlsx-LC033 Down 227 sigGenes log2TE-geneSymbol
Species: Homo sapiens
Database: Enrichr library Rummagene signatures
Study: PMC6592166
Set type: gene sets mined from supplementary tables of open-access papers
Resource: https://rummagene.com/

Labelled down (253):
SLC22A25, LEPR, ADH1A, AOX1, UGT2B28, RTP3, MARCHF1, SMC2, UGT2A3, SLC22A9, SVEP1, MTHFD1, UQCRH, DET1, FANCF, CNIH1, UGT1A7, GTF3A, RIDA, SPINK1, MTERF3, ADGRL2, NNT, MRPL57, CYP7B1,
SLC17A2, AZI2, AKAP11, UGT2B10, OSGEPL1, SDHB, CEP112, CYP39A1, PARP2, ZNF644, CYP4F3, AP3M1, NEU4, NUDT7, HSPA9, PIK3R4, COPS5, SLCO1B7, UCHL1, AKR1C4, HPGD, HSD17B11, NDUFA6, CNGA1, BLOC1S4,
COLEC12, PFKM, MTCH2, TMEM14B, HSPA8, OAT, ZNF569, ZNF24, NAIF1, ESPL1, ENTPD4, SMG8, CAV2, LECT2, CP, ABHD14B, AAMDC, EHHADH, DUSP11, IDH1, FASTKD4, TGFBI, HPD, PGM2L1, AKR1C3,
HEPACAM, OTC, MPC1, EEF1A1, MRPS11, STAB2, RSL24D1, RPAP3, PFDN2, PYGL, NDUFAF2, OPA1, CYP2J2, MRPL45, UBE2T, SAP18, NCOA4, RPL10A, PROX1, MED11, PZP, FCHO2, RNF181, UPP2, SHF,
GSTA3, RDH11, TMEM70, DPH3, ANGPTL3, MOSPD3, GATM, IDE, TOE1, BCOR, BYSL, SLCO1B1, RPL5, ACAA2, WARS2, CFH, CYP2A7, GRB14, NT5C3B, PAH, JRKL, FTSJ1, TCAIM, DHRS4L2, ALG8,
SLC22A10, NFASC, CFHR1, FMO3, DCN, CYP2A13, GPR183, RAB14, ZNF266, XBP1, SRD5A1, MRPS18B, PBLD, CRYZ, LIMS1, LIPC, EEF1A1P5, MTPN, UGT2B11, SRD5A2, MRPL50, PPP1R8, GSTA2, MTTP, UQCRHL,
UEVLD, ADH4, CCT2, DHRS4L1, CIART, GSTA1, VWCE, TMEM14C, YEATS4, CPS1, PIGK, PREP, NOA1, IPO11, CD59, VNN1, VSNL1, H2AC4, AKR1C1, SEPSECS, EFEMP1, PABPC3, ADH1C, POLR2G, OLFML2B,
FOXM1, MANEA, RPL13A, MINDY1, UGT2B7, MID2, DHRS4, SERPINA7, HSD17B8, H2AC8, MECOM, FLRT3, UGT2B15, YIPF5, MAP1B, TMEM14DP, OXR1, C9, ADGRA3, TMEM126A, TMEM14EP, UGT2B4, CRBN, UGT1A8, SLC2A2,
RPL11, ZNF420, ZNF562, USP27X, TDO2, WDR48, GEMIN5, CTR9, ALDOB, ME1, EEF2, DPH3P1, CYP2A6, TMEM135, SLCO1B3, HNRNPH2, UAP1, RFC3, MBNL3, SASH1, GHR, AKR1C2, SLC38A9, PNPT1, UGT1A9,
PABPC1, ADM, ZNF561, CFHR2, FMO5, MCM5, GSTA5, CAP2, UGT2B17, MBNL2, KLHL15, ADH1B, MSH2, PDE6D, SNRNP27, TMEM209, MRPS35, FASTKD1, UGT1A10, UXT, BTD, PSMD10, EBAG9, ORC3, MKKS,
CDPF1, HLA-DMB, PLS1
